# positive regulation of catalase activity

Organism: Homo sapiens
Source: Gene Ontology annotations
Aspect: biological process
Evidence codes: IDA direct assay

Any process that activates or increases the frequency, rate or extent of catalase activity.

Genes annotated directly (1):
- SIRT3 (sirtuin 3): involved in, IDA PMID:25210848

Identifier: GO:1902553
Synonyms: positive regulation of caperase activity; positive regulation of catalase reaction; positive regulation of catalase-peroxidase activity; positive regulation of equilase activity; positive regulation of hydrogen-peroxide:hydrogen-peroxide oxidoreductase activity; positive regulation of optidase activity
Parent terms: is a positive regulation of oxidoreductase activity
